# mitochondrial mRNA processing

Organism: Xenopus tropicalis
Source: Gene Ontology annotations
Aspect: biological process
Evidence codes: ISS sequence or structural similarity

Steps involved in processing precursor RNAs arising from transcription of operons in the mitochondrial genome into mature mRNAs.

Genes annotated directly (1):
- tbrg4 (transforming growth factor beta regulator 4): acts upstream of or within, ISS

Identifier: GO:0090615
Parent terms: is a mitochondrial RNA metabolic process; is a mitochondrial RNA processing; is a mRNA processing
